microRNA set: NR2E1
Species: Homo sapiens
Database: miEAA, miRTarBase mature

microRNAs (26):
hsa-miR-561-5p, hsa-miR-3912-5p, hsa-miR-26b-5p, hsa-miR-4455, hsa-miR-6739-5p, hsa-miR-514a-3p, hsa-miR-514b-3p, hsa-miR-1206, hsa-miR-624-3p, hsa-miR-2355-3p, hsa-miR-1298-5p, hsa-miR-4646-3p, hsa-miR-6853-3p, hsa-miR-3123, hsa-miR-3976, hsa-miR-6884-3p, hsa-miR-3650, hsa-miR-3922-5p, hsa-miR-124-5p, hsa-miR-4662a-3p, hsa-miR-574-5p, hsa-miR-3925-5p, hsa-let-7b-5p, hsa-miR-3121-5p, hsa-miR-9-5p,
hsa-miR-6867-5p
